# Butalbital

Organism: Homo sapiens
Source: Harmonizome dataset DrugBank Drug Targets
Set type: drug
Association: protein-drug associations by manual literature curation
Measurement: association by literature curation

A member of the class of barbiturates that is barbituric acid in which the hydrogens at position 5 are substituted by an allyl group and an isobutyl group. Frequently combined with other medicines, such as aspirin, paracetamol and codeine, it is used for treatment of pain and headache. (Chemical Entities of Biological Interest Ontology, CHEBI_102524)

Genes (20):
- CHRNA4 (cholinergic receptor nicotinic alpha 4 subunit)
- GABRB3 (gamma-aminobutyric acid type A receptor subunit beta3)
- GABRB2 (gamma-aminobutyric acid type A receptor subunit beta2)
- GABRE (gamma-aminobutyric acid type A receptor subunit epsilon)
- GABRG1 (gamma-aminobutyric acid type A receptor subunit gamma1)
- GABRP (gamma-aminobutyric acid type A receptor subunit pi)
- GABRA4 (gamma-aminobutyric acid type A receptor subunit alpha4)
- GABRG3 (gamma-aminobutyric acid type A receptor subunit gamma3)
- GABRD (gamma-aminobutyric acid type A receptor subunit delta)
- GABRA3 (gamma-aminobutyric acid type A receptor subunit alpha3)
- GABRA5 (gamma-aminobutyric acid type A receptor subunit alpha5)
- GABRB1 (gamma-aminobutyric acid type A receptor subunit beta1)
- GABRA1 (gamma-aminobutyric acid type A receptor subunit alpha1)
- GABRQ (gamma-aminobutyric acid type A receptor subunit theta)
- GRIA2 (glutamate ionotropic receptor AMPA type subunit 2)
- GABRA6 (gamma-aminobutyric acid type A receptor subunit alpha6)
- CHRNA7 (cholinergic receptor nicotinic alpha 7 subunit)
- GABRA2 (gamma-aminobutyric acid type A receptor subunit alpha2)
- GABRG2 (gamma-aminobutyric acid type A receptor subunit gamma2)
- GRIK2 (glutamate ionotropic receptor kainate type subunit 2)

Link: http://www.drugbank.ca/drugs/DB00241
